hypertension and brachydactyly syndrome
Mus musculus, Alliance of Genome Resources disease annotations

A syndrome characterized by brachydactyly type E, severe salt-independent but age-dependent hypertension, an increased fibroblast growth rate, neurovascular contact at the rostral-ventrolateral medulla, altered baroreflex blood pressure regulation, and increased risk of stroke when untreated that has material basis in heterozygous mutation in PDE3A on 12p12.2.

Identifier: DOID:0111247
Synonyms: Bilginturan brachydactyly; Bilginturan syndrome; BRACHYDACTYLY-ARTERIAL HYPERTENSION SYNDROME; brachydactyly type E with short stature and hypertension; brachydactyly with hypertension; HTNB
Parent terms: is a brachydactyly; is a autosomal dominant disease; is a hypertension; is a syndrome
Evidence codes: IEA electronic annotation

Associated genes (1):
- Pde3a (phosphodiesterase 3A, cGMP inhibited): implicated via orthology, IEA based on PDE3A (Hsa)
